# carbon-carbon lyase activity

Organism: Candida albicans SC5314
Source: Gene Ontology annotations
Aspect: molecular function
Evidence codes: IEA electronic annotation

Catalysis of the cleavage of C-C bonds by other means than by hydrolysis or oxidation, or conversely adding a group to a double bond.

Genes annotated directly (3):
- CAALFM_C300640WA (uncharacterized protein): enables, IEA
- CAALFM_C303680WA (sphinganine-1-phosphate aldolase): enables, IEA
- GAD1 (glutamate decarboxylase): enables, IEA

Further genes annotated to more specific terms (24):
- PSD1 (phosphatidylserine decarboxylase 1)
- PDC12 (Pdc12p)
- FBA1 (fructose-bisphosphate aldolase)
- PCK1 (phosphoenolpyruvate carboxykinase)
- PDC11 (indolepyruvate decarboxylase 1)
- HAL3
- TRP3 (bifunctional anthranilate synthase/indole-3-glycerol-phosphate synthase)
- ICL1 (isocitrate lyase 1)
- URA3 (orotidine-5'-phosphate decarboxylase)
- ADE2 (phosphoribosylaminoimidazole carboxylase)
- ARO10 (phenylpyruvate decarboxylase)
- SPE2 (adenosylmethionine decarboxylase)
- RIB3 (3,4-dihydroxy-2-butanone-4-phosphate synthase)
- CAALFM_C603620CA (putative phenylacrylic acid decarboxylase)
- SPE1 (ornithine decarboxylase)
- CAALFM_C110240CA (bifunctional 4-hydroxy-4-methyl-2-oxoglutarate aldolase/oxaloacetate decarboxylase)
- MVD (diphosphomevalonate decarboxylase)
- COQ4 (ubiquinone biosynthesis protein)
- PAD1 (phenylacrylic acid decarboxylase)
- HIS7 (imidazoleglycerol-phosphate synthase)
- CAALFM_CR04880WA (threonine aldolase)
- CAB3
- CAALFM_C210860CA (uroporphyrinogen decarboxylase)
- GLY1 (Gly1p)

Identifier: GO:0016830
Parent terms: is a lyase activity
Child terms with annotated genes: 3,4-dihydroxy-2-butanone-4-phosphate synthase activity (1); carboxy-lyase activity (19); aldehyde-lyase activity (5); oxo-acid-lyase activity (4)
